modification-dependent protein catabolic process
Macaca mulatta, Gene Ontology annotations

The chemical reactions and pathways resulting in the breakdown of a protein or peptide by hydrolysis of its peptide bonds, initiated by the covalent modification of the target protein.

Identifier: GO:0019941
Synonyms: modification-dependent protein breakdown; modification-dependent protein catabolism; modification-dependent protein degradation; modification-dependent proteolysis; modification-initiated protein catabolic process; modification-initiated protein catabolism
Parent terms: is a protein catabolic process; is a modification-dependent macromolecule catabolic process
Child terms with annotated genes: ubiquitin-dependent protein catabolic process (554); prenylated protein catabolic process (2); oxidation-dependent protein catabolic process (1)
Aspect: biological process
Further genes annotated only to more specific terms: 557
Evidence codes: IBA biological aspect of ancestor

Genes annotated directly: involved in, IBA (8):
UBA52 A0A5F7ZZZ8 RPS27A LOC718909 UBC UBB ISG15 A0A5F7ZP47
